deferasirox
Homo sapiens, Harmonizome dataset CTD Gene-Chemical Interactions

Link: http://ctdbase.org/detail.go?type=chem&acc=C415250
Set type: chemical
Association: gene-chemical associations by manual literature curation
Measurement: association by literature curation

Genes (8):
CASP3 CCNT1 CDK2 CDK9 CLU HAVCR1 LCN2 POLR2A
